GO term: dihydrolipoyllysine-residue succinyltransferase activity
Species: Canis lupus familiaris
Database: Gene Ontology annotations
Description: Catalysis of the reaction: N(6)-[(R)-dihydrolipoyl]-L-lysyl-[2-oxoglutarate dehydrogenase complex component E2] + succinyl-CoA = N(6)-[(R)-S(8)-succinyldihydrolipoyl]-L-lysyl-[2-oxoglutarate dehydrogenase complex component E2] + CoA.
Identifier: GO:0004149
Synonyms: dihydrolipoamide S-succinyltransferase activity
Parent terms: is a S-succinyltransferase activity; is a catalytic activity, acting on a protein
Aspect: molecular function
Evidence codes: IBA biological aspect of ancestor; IEA electronic annotation

Genes annotated directly (1):
- DLST (dihydrolipoamide S-succinyltransferase): enables, IEA; IBA
